# regulation of RNA stability (GO:0043487)

Organism: Drosophila melanogaster
Source: FlyEnrichr library GO Biological Process GeneRIF
Set type: genes linked to the term through PubMed papers that mention both

Genes (11):
- vg (vestigial)
- AGO2 (Argonaute 2)
- lbe (ladybird early)
- wg (wingless)
- arm (armadillo)
- wisp (wispy)
- pum (pumilio)
- Iswi (Imitation SWI)
- nanos (nanos)
- aub (aubergine)
- brat (brain tumor)
